Transcription factor: RFX4 (regulatory factor X4)
Species: Homo sapiens
Database: ChEA3 tissue library, colon
Content: genes co-expressed with the factor in samples of this tissue

Co-expressed genes (300):
FABP7, DCC, SLC6A5, DCX, GDAP1L1, SLC17A6, ARK2C, DPYSL5, TTYH1, P2RX3, GPC2, FAM181A, SLC1A2, LAMP5, SPSB4, PHF21B, NHLH2, SCRT2, RGMA, SCRT1, IGDCC3, NCAN, SEMA5B, RHBDL3, GDF3,
SOX3, NKAIN1, RGS8, MEGF10, CACNG7, NEUROD4, CNTN2, FNDC5, ELAVL3, CELF3, IGLON5, NSG2, FGFBP3, STMN4, SDK2, NHLH1, PLPPR3, CRMP1, ASTN1, DPYSL4, TMEM196, ADGRA1, TLCD3B, TUBA1A, SEPTIN3,
INA, RND2, TRAPPC13P1, HES5, SLC32A1, RP11-216N14.5, VANGL2, CAMKV, TUBB2B, ST8SIA2, BTBD17, RCOR2, CRABP1, NKAIN4, PTPRZ1, LRRC4B, BSN, IGFBPL1, CHRNA4, NEUROG1, PAX7, MAP2, IRX1, KIF5A, WNT7A,
MAP6, UNCX, SLIT1, GNG3, ASIC4, TAGLN3, KIF5C, TMEM151B, NCAM1, CCDC184, PAX3, STMN2, CELSR2, LRRC55, GAD2, MAGEL2, MSI1, TMSB15A, PAX6, GPR173, APLP1, CRB2, LRRN1, SLITRK1, XKR7,
ACTL6B, ZIC4, PCBP4, CTNNA2, ROBO3, SRGAP3, APC2, PDZD4, CNTFR, GPR50, LBX1, GAP43, KIF1A, SYT2, GSX2, NEUROG2, KCNC1, MLLT11, SYT4, SALL2, SOX11, PCDH8, ZIC3, WNT7B, PTF1A,
CRYGC, ELAVL4, CTNND2, GRIA2, CRYGD, PAK3, ATP1A3, HOXB1, MAGED4B, DLL3, C6orf118, CRYGEP, RP3-403A15.5, CRYGFP, GPM6B, MGAT5B, ATCAY, SYT11, ANKRD6, TMEM132B, PPP1R17, POU3F3, RAB3C, GRIA1, PNMA8A,
PCDHGB6, SCUBE2, TKTL1, CCDC160, NEFL, GREB1, FRMPD3, NUDT10, STOX2, HOXC10, SOX1, PIANP, EFS, ZIC1, CCDC140, FEZ1, NACAD, SBK1, SLC7A3, FAM181B, DBX2, MEX3A, BEX1, ZNF536, CDH20,
FBLL1, ROBO2, ERBB4, ADD2, EFNB3, MAPK8IP2, PLP1, PAK5, EPHB1, GAREM2, MYT1, ARNT2, RUNDC3A, POU3F2, CNIH2, FIMP1, GALNT16, SRRM4, CXXC4, FGF11, NPAS3, SMIM10L2A, SCG3, CENPVL1, RP11-141O19.1,
LHX5, SYP, KLHL1, ZNF423, NREP, NES, RAB6B, ARHGAP33, OR7E101P, CERS1, B3GAT1, OTP, FAM131B, SALL1, SOX2, BRSK1, VSTM2B, DNER, AFF2, ANOS1, GUCA1A, CDH4, POU4F1, SEZ6L, TFAP2B,
IRX3, MAGED4, DRAXIN, ABAT, CUX2, DBX1, PNMA2, DISP3, PLEKHG4B, DRD2, DLG4, GRID2, SMOC1, GRM2, MAPK8IP1, ZDHHC22, MEIS3, PRR36, KCNN1, RBFOX1, PRTG, VXN, STX1B, RIMS3, TAFA5,
FAM219A, FOXB1, CACNG4, PTPRS, KLHDC8A, WASF3, SHISA7, HDAC6, ST8SIA3, JAKMIP2, AC104131.1, MSANTD3-TMEFF1, ZCCHC12, JPH4, TMEM185AP1, RP11-344E13.1, OR4A11P, PRSS3P2, GRM3, NNAT, C14orf132, LLNLF-187D8.1, TUBB3, DPF1, NELL1,
ST18, PRMT8, SORCS3, LIN28B, CADM4, RP11-546B8.6, ERC2, CELF4, CSPG5, ENO2, TMEM200C, SALL4, BRSK2, LLGL1, PPFIA4, NUDT11, CASKIN1, VSTM2L, LINGO1, TUBB4A, ADCYAP1R1, DNAJB5, ZFTA, TUNAR, CTSLP4
